positive regulation of long-term neuronal synaptic plasticity
Macaca mulatta, Gene Ontology annotations

A process that increases long-term neuronal synaptic plasticity, the ability of neuronal synapses to change long-term as circumstances require. Long-term neuronal synaptic plasticity generally involves increase or decrease in actual synapse numbers.

Identifier: GO:0048170
Synonyms: up regulation of long-term neuronal synaptic plasticity; up-regulation of long-term neuronal synaptic plasticity; upregulation of long-term neuronal synaptic plasticity
Parent terms: is a regulation of long-term neuronal synaptic plasticity; is a positive regulation of neurogenesis
Aspect: biological process
Evidence codes: IBA biological aspect of ancestor; IEA electronic annotation

Genes annotated directly (5):
- FMR1 (Fragile X messenger ribonucleoprotein 1): involved in, IBA
- FXR1 (FMR1 autosomal homolog 1): involved in, IBA
- SHANK3 (SH3 and multiple ankyrin repeat domains 3): involved in, IEA
- NEURL1 (neuralized E3 ubiquitin protein ligase 1): involved in, IBA; IEA
- FXR2 (FMR1 autosomal homolog 2): involved in, IBA
